Set: OAS Antiviral Response
Species: Homo sapiens
Database: Enrichr library Reactome Pathways 2024
Set type: genes taking part in a curated pathway
Resource: https://reactome.org/download-data

Genes (11):
- ABCE1 (ATP binding cassette subfamily E member 1)
- FLNA (filamin A)
- HUMAN RESPIRATORY SYNCYTIAL VIRUS A2
- OAS1 (2'-5'-oligoadenylate synthetase 1)
- OAS2 (2'-5'-oligoadenylate synthetase 2)
- OAS3 (2'-5'-oligoadenylate synthetase 3)
- OASL (2'-5'-oligoadenylate synthetase like)
- PDE12 (phosphodiesterase 12)
- RIGI (RNA sensor RIG-I)
- RNASEL (ribonuclease L)
- VP3
